Organism: Xenopus laevis
Source: Gene Ontology annotations
Aspect: molecular function
Evidence codes: IEA electronic annotation

Genes annotated directly: enables, IEA (4):
p3h1.L p3h2.L p3h2.S p3h3.S

GO term: procollagen-proline 3-dioxygenase activity
Catalysis of the reaction: procollagen L-proline + 2-oxoglutarate + O2 = procollagen trans-3-hydroxy-L-proline + succinate + CO2.
Identifier: GO:0019797
Parent terms: is a procollagen-proline dioxygenase activity; is a peptidyl-proline 3-dioxygenase activity
